# regulation of anterior head development (GO:2000742)

Organism: Danio rerio
Source: FishEnrichr library GO Biological Process GeneRIF
Set type: genes linked to the term through PubMed papers that mention both

Genes (15):
- csrnp1a (cysteine and serine rich nuclear protein 1a)
- fgf3 (fibroblast growth factor 3)
- gata2a (GATA binding protein 2a)
- hdac1 (histone deacetylase 1)
- her1 (hairy-related 1)
- il6 (interleukin 6 (interferon, beta 2))
- il6r (interleukin 6 receptor)
- il6st (interleukin 6 cytokine family signal transduce)
- mxtx2 (mix-type homeobox gene 2)
- ndr1 (nodal-related 1)
- ndr2 (nodal-related 2)
- nolc1 (nucleolar and coiled-body phosphoprotein 1)
- pitx2 (paired-like homeodomain 2)
- ripply1 (ripply transcriptional repressor 1)
- sox4b (SRY-box transcription factor 4b)
